# tRNA guanine ribose methylation

Organism: Dictyostelium discoideum
Source: Gene Ontology annotations
Aspect: biological process
Evidence codes: IBA biological aspect of ancestor

The process whereby a guanosine residue in a tRNA is methylated on the 2'-hydroxyl group of the ribose moiety.

Genes annotated directly (3):
- DDB_G0271370 (hypothetical protein): involved in, IBA
- DDB_G0273135 (hypothetical protein): involved in, IBA
- DDB_G0273625 (hypothetical protein): involved in, IBA

Identifier: GO:0002938
Parent terms: is a tRNA nucleoside ribose methylation
